Gene set: Chronic sinus disease
Species: Homo sapiens
Database: Enrichr library DisGeNET
Set type: genes associated with a disease
Resource: https://www.disgenet.org

Genes (16):
- TAP2 (transporter 2, ATP binding cassette subfamily B member)
- DNAL1 (dynein axonemal light chain 1)
- DNAAF19 (dynein axonemal assembly factor 19)
- RSPH9 (radial spoke head component 9)
- CCDC39 (coiled-coil domain 39 molecular ruler complex subunit)
- DNAAF2 (dynein axonemal assembly factor 2)
- TAP1 (transporter 1, ATP binding cassette subfamily B member)
- DNAI1 (dynein axonemal intermediate chain 1)
- ODAD4 (outer dynein arm docking complex subunit 4)
- DRC1 (dynein regulatory complex subunit 1)
- TAPBP (TAP binding protein)
- MGP (matrix Gla protein)
- NELFCD (negative elongation factor complex member C/D)
- BLNK (B cell linker)
- RPGR (retinitis pigmentosa GTPase regulator)
- CD79B (CD79b molecule)
